GO term: cold acclimation
Species: Macaca mulatta
Database: Gene Ontology annotations
Description: Any process that increases freezing tolerance of an organism in response to low, nonfreezing temperatures.
Identifier: GO:0009631
Parent terms: is a response to cold
Aspect: biological process
Evidence codes: IEA electronic annotation

Genes annotated directly (2):
- APPL2 (adaptor protein, phosphotyrosine interacting with PH domain and leucine zipper 2): involved in, IEA
- SAXO1 (stabilizer of axonemal microtubules 1): involved in, IEA
